# ZNF283 (zinc finger protein 283)

Organism: Homo sapiens
Source: ChEA3 tissue library, circulatory
Content: genes co-expressed with the factor in samples of this tissue

Co-expressed genes (300):
MTO1, GPATCH2L, GALR1, SHPRH, ZNF347, OLA1P3, CTD-2554C21.2, RP11-453N18.1, C2orf92, KIAA2012, KANSL1L, RASEF, ZFP14, MAGI2, ASH1L, EFCAB13, ZNF814, FAM47E, HLA-L, GABPB2, ZNF37A, SMIM8, CCDC125, SREK1, RP11-33B1.1,
ZNF33A, CYB5R4, PTGR2, ZNF675, ZNF587B, AGO3, ZNF776, ZNF670-ZNF695, ARID2, CCDC7, ZNF154, AKR1B15, CCDC66, CRLF3, ADH4, RALGAPA1, RP11-646I6.3, SNX13, CDKL5, INTS6, CCDC30, ZNF615, DELEC1, ZNF141, SNX29P2,
ZNF791, TMC2, ZNF233, TUT4, CAPS2, ZNF506, POLR1HASP, GOLGA2P5, CCDC122, ZNF546, BCLAF3, ZNF445, AP3B2, ZNF44, AC024560.3, C12orf76, FGF13, UNC80, PARGP1, RP11-1023L17.1, AKAP9, TRAPPC3L, INO80D, STK3, STK33,
PUS7L, ODF2L, ZNF708, RP11-308D16.2, ZNF638, AC073333.1, WHAMMP3, EFCAB5, ZNF440, ZNF529, C8orf34, PCDHA4, TIGD1, RP11-9J18.1, RP11-153M7.3, CCDC144BP, ZNF562, PRDM5, ZNF519, ZNF793, LINC02898, BAZ2B, VCPIP1, ATAD2B, IGFL4,
AL023806.1, PGBD2, CTD-2206N4.4, SPATA6L, N4BP2L2, CFAP69, MON2, PLG, DENND1B, HELB, ZNF280D, ZNF774, ZNF431, USP15, ZNF518A, TEX9, BLOC1S6, UBN2, EYS, C4orf36, CCNT2, TSEN2, MBD5, GCSAML, NXNL2,
FTO, ERVW-1, TAS2R64P, ZMYM6, KLRD1, DYNAP, PPP5D1P, PCNX4, C4BPB, NPIPB4, ZNF470, VNN3P, CLN5, FAM135A, DPY19L2P2, TPH2, SGK3, ACSBG1, CCDC171, ZBTB37, CEP85L, MTRFR, AC009060.1, SPEF2, HTN1,
PPP2R2B, SERPINA10, USP45, RP11-455G16.1, RPAP2, TRIM52, CCDC200, DDHD1, GADL1, ZNF471, ALG11, ZNF37BP, ZNF549, CEP350, AC008072.1, ZNF264, SCAF11, ZC3H11D, EPPIN, ZNF480, RP11-124L9.2, FAM151B, PATE4, POLK, TTC34,
ANKLE1, KCNB1, LHFPL5, CLK4, RBAK, ARHGAP15, SMAD2, BMS1P1, UTS2B, GPR82, RNPC3, C6orf163, VPS13B, GPR155, CFL1P1, CLHC1, POU5F2, FER, ZNF91, C2CD3, SAMD8, ZNF554, ORC4, ZDHHC17, AP002962.1,
ATP10B, ACOT11, PARP15, OPHN1, ZNF808, KMT2C, ZBTB44, ARMC8, PTAR1, NEDD4, SOS2, ZNF644, NOPCHAP1, B4GALNT2, SLFN12L, KIN, AC008914.1, ZNF655, BRWD1, OXNAD1, ADGRE2, TET1, CYB5R5, MYSM1, CYP46A1,
CFLAR, ABCA5, ACSM2A, KIAA0825, MGAT4C, GLB1L3, KPNA5, RBM39, ZSCAN30, CECR7, SLC35A3, CPLANE1, LASP1NB, PRDM14, LECT2, ELF2, NPAP1, APOL4, RP11-484L7.2, TMEM45A, PGM5P2, PPIP5K2, PFN1P2, NUFIP2, RDH16,
SLC27A5, NFX1, CYSLTR1, ZNF667, SYNE2, ZNF383, PTBP2, USF3, PHC3, CARINH, ZEB2, AC109486.1, ZNF429, ZNF292, TEX35, PDXDC2P, GK5, MKLN1, CHP2, RP11-504P24.3, SHC4, BDP1, LNPEP, CCDC83, SLC6A20,
ARHGAP5, ZNF225, CHD9, NIBAN3, USP33, EFHC1, SFT2D2, MUC20, ZNF483, WDPCP, UNC13C, SECISBP2, ZNF555, LRRTM2, CCDC148, ZNF439, ZNF441, ZFYVE16, KLF8, RP11-22B10.3, XRN1, HMBOX1, TBC1D32, OR11A1, LCOR
